Organism: Rattus norvegicus
Source: Rat Genome Database disease ontology annotations
Evidence codes: ISO sequence orthology; ISS sequence or structural similarity

Genes annotated directly (3):
- Vegfc (vascular endothelial growth factor C): ISS from MouseDO
- Celsr1 (cadherin, EGF LAG seven-pass G-type receptor 1): ISO from ClinVar PMID:25741868
- Flt4 (Fms related receptor tyrosine kinase 4): ISO from ClinVar PMID:10835628; ISS from MouseDO

Further genes annotated to more specific terms (17):
Senp7, Erg, Ghsr, Mdfic, Tbx19, Angpt2, Col5a1, Tie1, Ephb4, Sos1, Gja1, Piezo1, Thsd1, Crebbp, Calcrl, Nf1, Gjc2

Disease: hereditary lymphedema
A lymphedema commonly located in legs, caused_by congenital abnormalities in the lymphatic system.
Identifier: DOID:0050580
Synonyms: congenital familial lymphedema; congenital hereditary lymphedema; congenital hereditary lymphedemas; hereditary lymphedemas; PCL; primary congenital lymphedema
Parent terms: is a lymphedema; is a genetic disease
Child terms with annotated genes: hereditary lymphedema IC (1); hereditary lymphedema ID (1); hereditary lymphedema IA (9); hereditary lymphedema I (2); central conducting lymphatic anomaly (2); Lymphatic Malformation 10 (1); lymphatic malformation 6 (2); Lymphatic Malformation 12 (1); Lymphatic Malformation 11 (1); Lymphatic Malformation 14 (1); Lymphatic Malformation 8 (1); Lymphatic Malformation 13 (1); Lymphatic Malformation 9 (1)
